Organism: Homo sapiens
Source: Harmonizome dataset COMPARTMENTS Curated Protein Localization Evidence Scores
Set type: cellular component
Association: protein-cellular component associations by integrating evidence from manual literature curation
Measurement: association by literature curation

Genes (278):
CACNG7, CACNG8, CACNG3, CACNG2, SNAP25, HSPA2, CACNG6, CATSPERB, KCNMB4, CACNA1C, CACNA1F, CACNA1D, CATSPER4, CATSPER1, KCNMA1, CATSPER2, CATSPER3, KCNS1, CATSPERD, CATSPERG, CACNA1S, KCNMB2, LRRC26, CACNB4, CACNB3,
CACNA2D1, KCNJ11, KCNIP2, SCN2B, KCNJ16, KCNMB3, SCN4B, ABCC9, KCNJ8, KCNJ14, KCNJ3, KCNJ1, CACNA2D4, KCNG2, SCN3B, KCNJ2, KCNB2, CNTNAP2, KCNJ6, AKAP9, ABCC8, KCNJ4, KCNC1, KCNH2, KCNC3,
KCNC4, KCNH1, CACNA1G, KCNK1, KCNK6, KCNH4, KCNJ5, SCN10A, CACNB2, KCNQ5, KCNQ2, KCNQ3, SCN1B, KCNA3, KCNA2, KCNA5, KCNA4, KCNQ1, KCNE5, KCNE1, CACNA1H, CACNB1, CACNA1E, KCNA6, HCN2,
CACNG4, CACNA1B, KCNN1, KCND3, SCN8A, SCN5A, CACNG1, KCNA1, KCNE2, SCNN1G, TRPC4, PKD1L1, SCNN1A, TRPC5, PKD2L1, SCNN1B, SCN2A, FKBP1B, KCNT1, KCNT2, KCNU1, MCUB, KCNN4, RYR2, ASPH,
PTPA, MCU, PDE4D, MICU1, MICU2, AKAP6, PRKACA, CASQ2, CHRNB2, CHRNA4, GRIN2B, CHRNA7, CHRNB4, CATSPERE, GRIN2A, GRIN3A, GRIN1, CHRNA2, CHRFAM7A, CHRNA3, ATP2A1, FXYD1, KCNQ4, KCNG3, KCNB1,
KCNG1, SCN4A, CHRNE, PLN, CACNG5, KCNG4, CNIH2, CNIH3, GRIA1, KCND1, ANO6, CACNA1I, CACNA1A, CHRND, KCNMB1, PPM1A, KCND2, BCS1L, GRIA3, GRIN3B, CNTN2, KCNF1, SCN3A, SCN11A, CNTNAP1,
KCNS2, KCNS3, GRIA2, KCNK2, KCNC2, CACNA2D2, CHRNB1, KCNV2, SCN1A, KCNV1, SCN9A, KCNA7, GRIA4, CHRNA5, SCN7A, CHRNA6, CHRNB3, KCNA10, TTYH1, CLIC3, CLIC2, GABRE, GABRB2, TTYH2, TTYH3,
GABRQ, GABRP, BEST3, GABRD, CLIC1, SLC26A6, CLIC5, CLIC4, CHRNA1, PTK2B, BEST4, BEST1, BEST2, GABRR1, GABRR2, GABRR3, GRIN2D, CFTR, STXBP5, ANO2, CAMK2D, GLRB, GABRB1, GABRB3, CLIC6,
CNGB1, CLCNKA, GABRA5, GABRG3, GABRG2, GABRA4, GABRA6, GABRG1, GRIK1, GABRA1, GRIK2, GRIK3, GRIK5, GLRA1, GABRA3, CLCC1, GABRA2, FXYD3, ANO1, GLRA3, GLRA2, GLRA4, GRIN2C, GRIK4, CLCNKB,
CLCN2, TRDN, CLCN1, DLG4, KCNIP1, LRRC8A, ABCB6, ABCA2, ATP1A4, ATP1A3, ABCD4, ABCB8, UQCRH, ATP1A1, ATP1A2, NETO2, EPS8, UQCRB, CHRNA9, DLG3, VWC2, UQCR10, SHANK1, UQCRFS1, LRRTM4,
NLGN1, ABHD6, PORCN, CPT1C, SACM1L, OLFM3, NRN1, ABCF2, CHRNG, SHISA6, OLFM1, OLFM2, ATP12A, FXYD2, VWC2L, UQCRC1, ATP1B1, SHISA9, ABCA7, UQCRC2, NETO1, ATP1B2, ATP1B3, ABHD12, GRID1,
GRID2, ATP1B4, ATP4B

Gene set: transmembrane transporter complex
A transmembrane protein complex which enables the transfer of a substance from one side of a membrane to the other. (Gene Ontology, GO_1902495)
